# Werner syndrome

Organism: Homo sapiens
Source: Enrichr library Jensen DISEASES
Set type: genes associated with a disease
Resource: http://diseases.jensenlab.org/

Genes (29):
- ANK1 (ankyrin 1)
- ATM (ATM serine/threonine kinase)
- BLM (BLM RecQ like helicase)
- CPED1 (cadherin like and PC-esterase domain containing 1)
- DNA2 (DNA replication helicase/nuclease 2)
- ERCC3 (ERCC excision repair 3, TFIIH core complex helicase subunit)
- EXD3 (exonuclease 3'-5' domain containing 3)
- GTF2E2 (general transcription factor IIE subunit 2)
- H2AX (H2A.X variant histone)
- LMNA (lamin A/C)
- LY6G6F (lymphocyte antigen 6 family member G6F)
- NHEJ1 (non-homologous end joining factor 1)
- PAXX (PAXX non-homologous end joining factor)
- PLRG1 (pleiotropic regulator 1)
- PPP2CB (protein phosphatase 2 catalytic subunit beta)
- PRKDC (protein kinase, DNA-activated, catalytic subunit)
- PURG (purine rich element binding protein G)
- RAD18 (RAD18 E3 ubiquitin protein ligase)
- RAD51 (RAD51 recombinase)
- RAD52 (RAD52 DNA repair protein)
- RECQL (RecQ like helicase)
- RECQL5 (RecQ like helicase 5)
- TCEAL2 (transcription elongation factor A like 2)
- TOP1 (DNA topoisomerase I)
- TOP3A (DNA topoisomerase III alpha)
- WRN (WRN RecQ like helicase)
- WRNIP1 (WRN helicase interacting protein 1)
- XRCC5 (X-ray repair cross complementing 5)
- XRCC6 (X-ray repair cross complementing 6)
